microRNA set: calcium-mediated signaling using extracellular calcium source (GO:0035585)
Species: Homo sapiens
Database: miEAA, GO Annotations indirect mature

microRNAs (102):
- hsa-miR-1-3p
- hsa-miR-103a-3p
- hsa-miR-1200
- hsa-miR-1249-5p
- hsa-miR-125a-3p
- hsa-miR-130b-5p
- hsa-miR-1324
- hsa-miR-133a-3p
- hsa-miR-1343-5p
- hsa-miR-146a-3p
- hsa-miR-149-5p
- hsa-miR-150-5p
- hsa-miR-185-3p
- hsa-miR-186-3p
- hsa-miR-186-5p
- hsa-miR-1914-3p
- hsa-miR-204-5p
- hsa-miR-208a-3p
- hsa-miR-208b-3p
- hsa-miR-211-5p
- hsa-miR-2110
- hsa-miR-216b-5p
- hsa-miR-218-1-3p
- hsa-miR-23b-3p
- hsa-miR-29a-3p
- hsa-miR-301a-5p
- hsa-miR-301b-5p
- hsa-miR-3127-5p
- hsa-miR-3147
- hsa-miR-3150a-3p
- hsa-miR-3167
- hsa-miR-3175
- hsa-miR-3191-5p
- hsa-miR-3616-5p
- hsa-miR-378a-5p
- hsa-miR-3918
- hsa-miR-3921
- hsa-miR-3934-5p
- hsa-miR-3938
- hsa-miR-4270
- hsa-miR-4283
- hsa-miR-4300
- hsa-miR-4312
- hsa-miR-4324
- hsa-miR-4425
- hsa-miR-4441
- hsa-miR-4487
- hsa-miR-4489
- hsa-miR-4492
- hsa-miR-4498
- hsa-miR-4505
- hsa-miR-450a-2-3p
- hsa-miR-4524b-3p
- hsa-miR-4653-5p
- hsa-miR-4682
- hsa-miR-4731-5p
- hsa-miR-4753-3p
- hsa-miR-4755-5p
- hsa-miR-4768-5p
- hsa-miR-4780
- hsa-miR-4795-5p
- hsa-miR-484
- hsa-miR-5001-5p
- hsa-miR-5006-3p
- hsa-miR-5194
- hsa-miR-520g-3p
- hsa-miR-520h
- hsa-miR-544b
- hsa-miR-5591-5p
- hsa-miR-573
- hsa-miR-5787
- hsa-miR-623
- hsa-miR-627-3p
- hsa-miR-640
- hsa-miR-6515-5p
- hsa-miR-6726-5p
- hsa-miR-6738-5p
- hsa-miR-6754-5p
- hsa-miR-6763-5p
- hsa-miR-6778-3p
- hsa-miR-6778-5p
- hsa-miR-6780b-3p
- hsa-miR-6782-5p
- hsa-miR-6790-3p
- hsa-miR-6791-5p
- hsa-miR-6797-5p
- hsa-miR-6809-3p
- hsa-miR-6810-5p
- hsa-miR-6821-3p
- hsa-miR-6825-5p
- hsa-miR-6833-3p
- hsa-miR-6857-5p
- hsa-miR-6880-3p
- hsa-miR-7106-5p
- hsa-miR-762
- hsa-miR-764
- hsa-miR-7847-3p
- hsa-miR-876-5p
- hsa-miR-9-3p
- hsa-miR-920
- hsa-miR-93-3p
- hsa-miR-939-5p
